GO term: positive regulation of Golgi to plasma membrane protein transport
Species: Saccharomyces cerevisiae S288C
Database: Gene Ontology annotations
Description: Any process that activates or increases the frequency, rate or extent of the transport of proteins from the Golgi to the plasma membrane.
Identifier: GO:0042998
Synonyms: up regulation of Golgi to plasma membrane protein transport; up-regulation of Golgi to plasma membrane protein transport; upregulation of Golgi to plasma membrane protein transport
Parent terms: is a regulation of Golgi to plasma membrane protein transport; is a positive regulation of protein transport; is a positive regulation of protein localization to plasma membrane
Regulates: positively regulates Golgi to plasma membrane protein transport
Aspect: biological process
Evidence codes: IMP mutant phenotype

Genes annotated directly (1):
- PIK1 (1-phosphatidylinositol 4-kinase): involved in, IMP PMID:10930462
